Regulon: HDG7 binding targets
Species: Arabidopsis thaliana
Database: Plant Cistrome DAP-seq (O'Malley et al. 2016)
Family: HB
Product: homeodomain GLABROUS 7
GEO sample: GSM1925335
Assay: DAP-seq on native, methylated leaf genomic DNA
Peaks: 420
Target rule: peak summit from 1,000 bp upstream to 200 bp downstream of the gene start

Genes with a peak near their start (170):
ABCC12, ABCG19, ABCG23, AHG1, ASE3, AT1G05310, AT1G05320, AT1G13609, AT1G14390, AT1G15400, AT1G15620, AT1G16500, AT1G17310, AT1G19835, AT1G21830, AT1G35614, AT1G43630, AT1G52155, AT1G53285, AT1G53290, AT1G53640, AT1G64625, AT1G64830, AT1G64840, AT1G67780,
AT1G71450, AT1G72410, AT1G73200, AT1G75717, AT1G77525, AT1G78560, AT1G79150, AT1G79160, AT1G79170, AT2G01010, AT2G01023, AT2G02690, AT2G04080, AT2G04920, AT2G10921, AT2G13150, AT2G20050, AT2G20605, AT2G21300, AT2G22420, AT2G22650, AT2G22660, AT2G28540, AT2G33509, AT2G38500,
AT2G42030, AT3G08680, AT3G09100, AT3G10290, AT3G10300, AT3G16080, AT3G17140, AT3G17150, AT3G19055, AT3G21170, AT3G23040, AT3G24690, AT3G26910, AT3G27390, AT3G30730, AT3G41979, AT3G45690, AT3G49880, AT3G51010, AT3G52620, AT3G52920, AT3G53550, AT3G54000, AT3G55390, AT3G55566,
AT3G60770, AT3G60780, AT3G61947, AT3G62940, AT3G62950, AT4G08263, AT4G17975, AT4G18280, AT4G18340, AT4G21060, AT4G29020, AT4G30130, AT4G31660, AT4G36510, AT4G38870, AT4G39670, AT4G40040, AT4G40042, AT5G02170, AT5G02890, AT5G03930, AT5G14210, AT5G14430, AT5G16040, AT5G17070,
AT5G17073, AT5G17720, AT5G17820, AT5G21940, AT5G22270, AT5G24430, AT5G27606, AT5G35180, AT5G39080, AT5G41071, AT5G45670, AT5G49200, AT5G49210, AT5G49390, AT5G51770, AT5G56975, AT5G58530, AT5G60760, AT5G61560, AT5G63230, AT5G63250, AT5G63260, AT5G65305, AUG2, BSMT1,
CDC2, CIPK12, CLASP, CLE8, CR4, CRCK2, CRK37, CYCA2;3, DEG14, FAR1, GolS5, GSK1, HHP4, HMA3, KCS3, LRX3, MAKR6, MAPKKK19, MES18, MKK7, MUR1, MYB117, MYB17, MYB98, NAC080,
NAC1, NET4A, NF-YC6, OFP14, PAS1, PBRP, PFN2, RGXT1, RHB1A, RHM1, RKD3, RLP21, RUG3, TFIIB, TIFY10B, TRM21, UGT84A1, UVR8, WRKY6, ZIFL2
